# PMC10363146-41598 2023 38681 MOESM1 ESM.pdf-368-TET3 TET3

Organism: Homo sapiens
Source: Enrichr library Rummagene transcription factors
Set type: gene sets mined from supplementary tables of open-access papers
Resource: https://rummagene.com/

Genes (33):
- TBC1D23 (TBC1 domain family member 23)
- PAK1IP1 (PAK1 interacting protein 1)
- CEACAM5 (CEA cell adhesion molecule 5)
- NT5C1B-RDH14 (NT5C1B-RDH14 readthrough)
- PSG3 (pregnancy specific beta-1-glycoprotein 3)
- GAPVD1 (GTPase activating protein and VPS9 domains 1)
- PPP1R14A (protein phosphatase 1 regulatory inhibitor subunit 14A)
- BMP2K (BMP2 inducible kinase)
- SYNJ2 (synaptojanin 2)
- IL22RA1 (interleukin 22 receptor subunit alpha 1)
- IGFALS (insulin like growth factor binding protein acid labile subunit)
- PSG8 (pregnancy specific beta-1-glycoprotein 8)
- ATG3 (autophagy related 3)
- FAM131B (family with sequence similarity 131 member B)
- CEACAM7 (CEA cell adhesion molecule 7)
- NT5C1B (5'-nucleotidase, cytosolic IB)
- CEACAM6 (CEA cell adhesion molecule 6)
- NFATC1 (nuclear factor of activated T cells 1)
- TOPBP1 (DNA topoisomerase II binding protein 1)
- CHSY3 (chondroitin sulfate synthase 3)
- PSG1 (pregnancy specific beta-1-glycoprotein 1)
- PSG7 (pregnancy specific beta-1-glycoprotein 7)
- PSG6 (pregnancy specific beta-1-glycoprotein 6)
- PALMD (palmdelphin)
- LMTK1 (lemur tail kinase 1)
- CD79B (CD79b molecule)
- SERPINA9 (serpin family A member 9)
- CSRP1 (cysteine and glycine rich protein 1)
- CEACAM1 (CEA cell adhesion molecule 1)
- PSG9 (pregnancy specific beta-1-glycoprotein 9)
- PSG4 (pregnancy specific beta-1-glycoprotein 4)
- NTRK2 (neurotrophic receptor tyrosine kinase 2)
- SLC9A1 (solute carrier family 9 member A1)

Study: PMC10363146
